axis specification
Danio rerio, FishEnrichr library Phenotype GeneRIF

Set type: genes linked to the term through PubMed papers that mention both

Genes (10):
- kif5ba (kinesin family member 5B, a)
- nr3c1 (nuclear receptor subfamily 3, group C, member 1 (glucocorticoid receptor))
- 192346
- buc (bucky ball)
- ctnnb1 (catenin beta 1)
- nanog (nanog homeobox)
- net1 (neuroepithelial cell transforming 1)
- eaf1 (ELL associated factor 1)
- eaf2 (ELL associated factor 2)
- pou5f3 (POU domain, class 5, transcription factor 3)
